Organism: Xenopus tropicalis
Source: Gene Ontology annotations
Aspect: biological process
Evidence codes: IEA electronic annotation

Genes annotated directly (1):
- prdm13 (PR domain containing 13): acts upstream of or within, IEA

Further genes annotated to more specific terms (4):
agtpbp1, clp1, sez6l, sez6l2

GO term: hindbrain development
The process whose specific outcome is the progression of the hindbrain over time, from its formation to the mature structure. The hindbrain is the posterior of the three primary divisions of the developing chordate brain, or the corresponding part of the adult brain (in vertebrates, includes the cerebellum, pons, and medulla oblongata and controls the autonomic functions and equilibrium).
Identifier: GO:0030902
Synonyms: rhombencephalon development
Parent terms: is a animal gross anatomical part developmental process; part of brain development
Child terms with annotated genes: cell differentiation in hindbrain (1); hindbrain morphogenesis (1); metencephalon development (4)
